Organism: Mus musculus
Source: TFLink, small- and large-scale evidence (part 1 of 5)

Targets (14950):
1110004F10Rik, 1500011B03Rik, 1600014C23Rik, 1700001O22Rik, 1700003F12Rik, 1700008P02Rik, 1700010I14Rik, 1700012B07Rik, 1700013G24Rik, 1700019A02Rik, 1700020A23Rik, 1700020L13Rik, 1700025C18Rik, 1700028K03Rik, 1700056E22Rik, 1700064H15Rik, 1700069L16Rik, 1700102P08Rik, 1700122O11Rik, 1810010H24Rik, 1810024B03Rik, 1810049J17Rik, 1810062G17Rik, 1810065E05Rik, 2010109A12Rik,
2010315B03Rik, 2200002D01Rik, 2210016L21Rik, 2210418O10Rik, 2310003L06Rik, 2310009B15Rik, 2310022A10Rik, 2310033P09Rik, 2310034G01Rik, 2310057M21Rik, 2310061I04Rik, 2410002F23Rik, 2510039O18Rik, 2610008E11Rik, 2610021A01Rik, 2610028H24Rik, 2610318N02Rik, 2700049A03Rik, 2810021J22Rik, 2810408A11Rik, 3110001I22Rik, 3110070M22Rik, 3300002I08Rik, 4833439L19Rik, 4921504E06Rik,
4921508M14Rik, 4930404H24Rik, 4930408O17Rik, 4930444P10Rik, 4930447A16Rik, 4930455H04Rik, 4930469K13Rik, 4930503B20Rik, 4930503L19Rik, 4930507D05Rik, 4930513O06Rik, 4930519G04Rik, 4930519P11Rik, 4930522L14Rik, 4930523C07Rik, 4930524J08Rik, 4930535I16Rik, 4930544D05Rik, 4930550C14Rik, 4930553M12Rik, 4930558K02Rik, 4930579F01Rik, 4930583I09Rik, 4931422A03Rik, 4933402N03Rik,
4933406P04Rik, 4933407L21Rik, 4933408J17Rik, 4933415A04Rik, 4933424G06Rik, 4933427D14Rik, 4933430I17Rik, 5730522E02Rik, 6030452D12Rik, 6030469F06Rik, 6330409D20Rik, 6430548M08Rik, 6430550D23Rik, 6820408C15Rik, 8030441M13Rik, 9130008F23Rik, 9130213A22Rik, 9130230L23Rik, 9230109A22Rik, 9430015G10Rik, 9430097D07Rik, 9530002B09Rik, 9530068E07Rik, 9930022D16Rik, A130051J06Rik,
A130057D12Rik, A1bg, A1cf, A2m, A330017A19Rik, A430033K04Rik, A530016L24Rik, A530084C06Rik, A630001G21Rik, A630023A22Rik, A630076J17Rik, A630095N17Rik, A730015C16Rik, A730049H05Rik, A730061H03Rik, A730071L15Rik, A830005F24Rik, A830082N09Rik, A930002H24Rik, A930003A15Rik, A930004D18Rik, A930033H14Rik, AA474408, AA986860, Aaas,
Aacs, Aadac, Aadacl2, Aadacl2fm3, Aadacl3, Aadat, Aagab, Aak1, Aamdc, Aamp, Aanat, Aar2, Aard, Aars1, Aars2, Aarsd1, Aasdh, Aasdhppt, Aass, Aatf, Aatk, AB124611, Abat, Abca1, Abca12,
Abca14, Abca17, Abca2, Abca3, Abca4, Abca5, Abca6, Abca7, Abca8a, Abca8b, Abca9, Abcb10, Abcb11, Abcb1a, Abcb1b, Abcb4, Abcb6, Abcb7, Abcb8, Abcb9, Abcc1, Abcc10, Abcc2, Abcc3, Abcc4,
Abcc5, Abcc6, Abcd1, Abcd2, Abcd3, Abcd4, Abce1, Abcf1, Abcf2, Abcf3, Abcg1, Abcg2, Abcg3, Abcg4, Abcg5, Abcg8, Abhd10, Abhd11, Abhd12, Abhd13, Abhd14a, Abhd14b, Abhd15, Abhd16a, Abhd16b,
Abhd17a, Abhd17b, Abhd17c, Abhd18, Abhd2, Abhd3, Abhd4, Abhd5, Abhd6, Abhd8, Abi1, Abi2, Abi3, Abitram, Abl1, Abl2, Ablim1, Ablim2, Ablim3, Abo, Abr, Abracl, Abraxas1, Abraxas2, Abt1,
Abtb1, Abtb2, Abtb3, Acaa1a, Acaa2, Acaca, Acacb, Acad10, Acad11, Acad12, Acad8, Acad9, Acadl, Acadm, Acads, Acadsb, Acadvl, Acap1, Acap2, Acap3, Acat1, Acat2, Acat3, Acbd3, Acbd4,
Acbd5, Acbd6, Acbd7, Accs, Acd, Ace, Ace2, Acer1, Acer2, Acer3, Ache, Acin1, Ackr3, Ackr4, Ackr5, Acly, Acnat1, Aco1, Aco2, Acot1, Acot11, Acot12, Acot13, Acot2, Acot4,
Acot5, Acot6, Acot7, Acot8, Acot9, Acox1, Acox2, Acox3, Acoxl, Acp1, Acp2, Acp3, Acp5, Acp6, Acp7, Acrbp, Acsbg1, Acsf2, Acsf3, Acsl1, Acsl3, Acsl4, Acsl5, Acsl6, Acsm1,
Acsm2, Acsm3, Acsm5, Acss1, Acss2, Acss3, Acta2, Actb, Actg1, Actl10, Actl6a, Actl6b, Actn1, Actn2, Actn3, Actn4, Actr10, Actr1a, Actr1b, Actr2, Actr3, Actr3b, Actr5, Actr6, Actr8,
Actrt1, Acvr1, Acvr1b, Acvr1c, Acvr2a, Acvr2b, Acvrl1, Acy1, Acy3, Acyp1, Acyp2, Ada, Adam10, Adam11, Adam12, Adam15, Adam17, Adam19, Adam22, Adam28, Adam30, Adam32, Adam33, Adam8, Adam9,
Adamts1, Adamts10, Adamts13, Adamts15, Adamts17, Adamts3, Adamts4, Adamts5, Adamts6, Adamts7, Adamts8, Adamts9, Adamtsl1, Adamtsl2, Adamtsl3, Adamtsl4, Adamtsl5, Adap1, Adap2, Adar, Adarb1, Adat1, Adat2, Adat3, Adck1,
Adck2, Adck5, Adcy1, Adcy10, Adcy3, Adcy6, Adcy7, Adcy9, Add1, Add3, Adgb, Adgra2, Adgra3, Adgrb2, Adgrb3, Adgre1, Adgre4, Adgre5, Adgrf1, Adgrf3, Adgrf4, Adgrg1, Adgrg2, Adgrg5, Adgrg7,
Adgrl1, Adgrl2, Adgrl3, Adgrl4, Adgrv1, Adh1, Adh4, Adh5, Adh6b, Adh7, Adhfe1, Adi1, Adig, Adipor1, Adipor2, Adk, Adm, Adnp, Adnp2, Ado, Adora2a, Adora3, Adpgk, Adprh, Adprhl1,
Adprm, Adprs, Adra1b, Adra2b, Adrb1, Adrb2, Adrm1, Adsl, Adss1, Adss2, Adtrp, Aebp1, Aebp2, Aen, Afap1, Afap1l2, Afdn, Aff1, Aff4, Afg1l, Afg2a, Afg3l1, Afg3l2, Afm, Afmid,
Afp, Aftph, Aga, Agap1, Agap2, Agap3, Agbl3, Agbl5, Agfg1, Agfg2, Aggf1, Agk, Agl, Agmo, Ago1, Ago2, Ago3, Ago4, Agpat1, Agpat2, Agpat3, Agpat4, Agpat5, Agps, Agr3,
Agrn, Agrp, Agt, Agtpbp1, Agtrap, Agxt, Agxt2, Ahctf1, Ahcy, Ahcyl1, Ahcyl2, Ahdc1, Ahi1, Ahnak, Ahrr, Ahsa1, Ahsa2, Ahsg, AI182371, AI606181, AI854703, AI987944, Aida, Aif1, Aif1l,
Aifm1, Aifm2, Aifm3, Aig1, Aim2, Aimp1, Aimp2, Aip, Aipl1, Aire, Airim, Ajm1, Ajuba, Ak1, AK157302, Ak2, Ak3, Ak4, Ak5, Ak6, Ak7, Ak8, Ak9, Akain1, Akap1,
Akap10, Akap11, Akap13, Akap17b, Akap4, Akap5, Akap7, Akap8, Akap8l, Akap9, Akip1, Akirin1, Akirin2, Akna, Aknad1, Akr1a1, Akr1b1, Akr1b10, Akr1b7, Akr1b8, Akr1c14, Akr1c19, Akr1c20, Akr1d1, Akr1e1,
Akr7a5, Akt1, Akt1s1, Akt2, Akt3, Aktip, Alad, Alas1, Alas2, Alb, Albfm1, Alcam, Aldh16a1, Aldh18a1, Aldh1a1, Aldh1a3, Aldh1a7, Aldh1b1, Aldh1l1, Aldh1l2, Aldh2, Aldh3a1, Aldh3a2, Aldh3b1, Aldh3b2,
Aldh3b3, Aldh4a1, Aldh5a1, Aldh6a1, Aldh7a1, Aldh8a1, Aldh9a1, Aldoa, Aldoart2, Aldob, Aldoc, Alg1, Alg10, Alg11, Alg12, Alg13, Alg14, Alg2, Alg3, Alg5, Alg6, Alg8, Alg9, Alkbh1, Alkbh2,
Alkbh3, Alkbh4, Alkbh5, Alkbh6, Alkbh7, Alkbh8, Alms1, Alox12, Alox12e, Alox15, Alox5, Alox5ap, Alox8, Aloxe3, Alpi, Alpk1, Alpl, Alppl2, Als2, Als2cl, Alyref, Alyref2, Amacr, Ambp, Ambra1,
Amd1, Amdhd1, Amdhd2, Amer1, Amer3, Amfr, Amhr2, Amigo1, Amigo2, Amigo3, Ammecr1, Ammecr1l, Amn1, Amot, Amotl1, Amotl2, Ampd1, Ampd2, Ampd3, Amt, Amy1, Amz1, Amz2, Anapc1, Anapc10,
Anapc11, Anapc13, Anapc15, Anapc16, Anapc2, Anapc4, Anapc5, Anapc7, Ang, Ang2, Angel1, Angel2, Angpt1, Angpt2, Angptl1, Angptl2, Angptl3, Angptl4, Angptl6, Angptl7, Angptl8, Ank, Ank1, Ank2, Ank3,
Ankdd1b, Ankef1, Ankfn1, Ankfy1, Ankhd1, Ankib1, Ankk1, Ankle1, Ankle2, Ankmy1, Ankmy2, Ankra2, Ankrd10, Ankrd12, Ankrd13a, Ankrd13b, Ankrd13c, Ankrd13d, Ankrd16, Ankrd17, Ankrd2, Ankrd22, Ankrd23, Ankrd24, Ankrd26,
Ankrd27, Ankrd28, Ankrd33, Ankrd33b, Ankrd35, Ankrd37, Ankrd39, Ankrd40, Ankrd42, Ankrd44, Ankrd46, Ankrd48, Ankrd50, Ankrd52, Ankrd54, Ankrd55, Ankrd6, Ankrd60, Ankrd63, Ankrd65, Ankrd69, Ankrd9, Anks1, Anks3, Anks4b,
Anks6, Ankzf1, Anln, Ano1, Ano10, Ano2, Ano4, Ano6, Ano7, Ano8, Ano9, Anp32a, Anp32b, Anp32e, Anpep, Antkmt, Antxr1, Antxr2, Antxrl, Anxa1, Anxa11, Anxa2, Anxa2r2, Anxa3, Anxa4,
Anxa5, Anxa6, Anxa7, Anxa8, Aoc1, Aoc3, Aopep, Aox1, Aox3, Aox4, Ap1ar, Ap1b1, Ap1g1, Ap1g2, Ap1m1, Ap1m2, Ap1s1, Ap1s2, Ap1s3, Ap2a1, Ap2a2, Ap2b1, Ap2m1, Ap2s1, Ap3b1,
Ap3b2, Ap3d1, Ap3m1, Ap3m2, Ap3s1, Ap3s2, Ap4b1, Ap4e1, Ap4m1, Ap4s1, Ap5b1, Ap5m1, Ap5s1, Ap5z1, Apaf1, Apba1, Apba2, Apba3, Apbb1, Apbb1ip, Apbb2, Apbb3, Apc, Apc2, Apcdd1,
Apcs, Apeh, Apela, Apex1, Apex2, Aph1a, Aph1b, Aph1c, Api5, Apip, Aplf, Apln, Aplp2, Apmap, Apoa1, Apoa2, Apoa4, Apoa5, Apob, Apobec1, Apobec3, Apobec4, Apobr, Apoc1, Apoc2,
Apoc3, Apoc4, Apod, Apoe, Apoh, Apol6, Apol7a, Apol7e, Apol8, Apold1, Apon, Apoo, Apool, App, Appbp2, Appl1, Appl2, Aprt, Aptx, Aqp11, Aqp12, Aqp3, Aqp7, Aqp8, Aqp9,
Aqr, Ar, Araf, Arap1, Arap2, Arap3, Arb2a, Arc, Arcn1, Areg, Arel1, Arf1, Arf2, Arf3, Arf4, Arf6, Arfgap1, Arfgap2, Arfgap3, Arfgef1, Arfgef2, Arfgef3, Arfip1, Arfip2, Arfrp1,
Arg1, Arg2, Arglu1, Arhgap1, Arhgap10, Arhgap11a, Arhgap12, Arhgap15, Arhgap17, Arhgap18, Arhgap19, Arhgap20, Arhgap21, Arhgap22, Arhgap23, Arhgap24, Arhgap25, Arhgap26, Arhgap27, Arhgap28, Arhgap29, Arhgap30, Arhgap31, Arhgap32, Arhgap33,
Arhgap35, Arhgap36, Arhgap39, Arhgap4, Arhgap40, Arhgap42, Arhgap44, Arhgap45, Arhgap6, Arhgap8, Arhgap9, Arhgdia, Arhgdib, Arhgdig, Arhgef1, Arhgef10, Arhgef10l, Arhgef11, Arhgef12, Arhgef15, Arhgef16, Arhgef17, Arhgef18, Arhgef19, Arhgef2,
Arhgef26, Arhgef28, Arhgef3, Arhgef37, Arhgef38, Arhgef39, Arhgef4, Arhgef40, Arhgef5, Arhgef6, Arhgef7, Arhgef9, Arid1a, Arid1b, Arid2, Arid3a, Arid3b, Arid4a, Arid4b, Arid5a, Arid5b, Arih1, Arih2, Ark2c, Ark2n,
Arl1, Arl10, Arl11, Arl13b, Arl14, Arl14ep, Arl15, Arl16, Arl2, Arl2bp, Arl3, Arl4a, Arl4c, Arl4d, Arl5a, Arl5b, Arl5c, Arl6, Arl6ip1, Arl6ip4, Arl6ip5, Arl6ip6, Arl8a, Arl8b, Arl9,
Armc1, Armc10, Armc2, Armc5, Armc6, Armc7, Armc8, Armc9, Armcx1, Armcx2, Armcx3, Armcx4, Armcx5, Armcx6, Armh1, Armh3, Arnt, Arpc1a, Arpc1b, Arpc2, Arpc3, Arpc4, Arpc5, Arpc5l, Arpin,
Arpp19, Arpp21, Arr3, Arrb1, Arrb2, Arrdc1, Arrdc2, Arrdc3, Arrdc4, Arrdc5, Arsa, Arsb, Arsg, Arsi, Arsj, Arsk, Art2b, Art3, Art4, Art5, Arv1, Arvcf, Arx, As3mt, Asah1,
Asap1, Asap2, Asap3, Asb1, Asb10, Asb12, Asb13, Asb15, Asb3, Asb4, Asb6, Asb7, Asb8, Ascc1, Ascc2, Ascc3, Ascl4, Asf1a, Asf1b, Asgr1, Ash1l, Ash2l, Asic3, Asic5, Asl,
Asns, Asnsd1, Aspa, Aspg, Asph, Asphd1, Aspm, Aspscr1, Asrgl1, Ass1, Aste1, Astl, Astn1, Asxl1, Asxl2, Asxl3, Atad1, Atad2, Atad2b, Atad3a, Atad5, Atat1, Atcay, Ate1, Atf1,
Atf2, Atf3, Atf4, Atf5, Atf6, Atf6b, Atf7, Atf7ip, Atf7ip2, Atg10, Atg101, Atg12, Atg13, Atg14, Atg16l1, Atg16l2, Atg2a, Atg2b, Atg3, Atg4a, Atg4b, Atg4c, Atg4d, Atg5, Atg7,
Atg9a, Atg9b, Atic, Atl1, Atl2, Atl3, Atm, Atmin, Atn1, Atosa, Atosb, Atox1, Atp10a, Atp10b, Atp10d, Atp11a, Atp11b, Atp11c, Atp12a, Atp13a1, Atp13a2, Atp13a3, Atp13a4, Atp13a5, Atp1a1,
Atp1a2, Atp1a3, Atp1a4, Atp1b1, Atp1b2, Atp1b3, Atp23, Atp2a1, Atp2a2, Atp2a3, Atp2b1, Atp2b2, Atp2b4, Atp2c1, Atp2c2, Atp4a, Atp5f1a, Atp5f1b, Atp5f1c, Atp5f1d, Atp5f1e, Atp5if1, Atp5mc1, Atp5mc2, Atp5mc3,
Atp5me, Atp5mf, Atp5mg, Atp5mj, Atp5mk, Atp5pb, Atp5pd, Atp5pf, Atp5po, Atp6ap1, Atp6ap2, Atp6v0a1, Atp6v0a2, Atp6v0a4, Atp6v0b, Atp6v0c, Atp6v0d1, Atp6v0d2, Atp6v0e, Atp6v1a, Atp6v1b1, Atp6v1b2, Atp6v1c1, Atp6v1c2, Atp6v1d,
Atp6v1e1, Atp6v1f, Atp6v1g1, Atp6v1g2, Atp6v1h, Atp7a, Atp7b, Atp8a1, Atp8a2, Atp8b1, Atp8b2, Atp8b3, Atp8b4, Atp8b5, Atp9a, Atp9b, Atpaf1, Atpaf2, Atpsckmt, Atr, Atraid, Atrip, Atrn, Atrnl1, Atrx,
Atxn1, Atxn10, Atxn1l, Atxn2, Atxn2l, Atxn3, Atxn7, Atxn7l1, Atxn7l2, Atxn7l3, Atxn7l3b, AU015836, AU040320, AU041133, Auh, Aunip, Aup1, Aurka, Aurkaip1, Aurkb, Auts2, Aven, Avil, Avl9, Avpi1,
Avpr1a, Avpr2, AW146154, AW554918, Axdnd1, Axin1, Axin2, Axl, AY074887, AY358078, Azgp1, Azi2, Azin1, Azin2, B230217C12Rik, B230307C23Rik, B2m, B3galnt1, B3galnt2, B3galt1, B3galt2, B3galt4, B3galt5, B3galt6, B3gat3,
B3glct, B3gnt2, B3gnt3, B3gnt4, B3gnt5, B3gnt8, B3gnt9, B430305J03Rik, B4galnt1, B4galnt3, B4galt1, B4galt2, B4galt3, B4galt4, B4galt5, B4galt6, B4galt7, B4gat1, B630019K06Rik, B930094E09Rik, B9d1, B9d2, Baalc, Baat, Babam1,
Babam2, Bacc1, Bace1, Bace2, Bach1, Bach2, Bad, Bag1, Bag2, Bag3, Bag4, Bag5, Bag6, Bahcc1, Bahd1, Baiap2, Baiap2l1, Baiap3, Bak1, Bambi, Banf1, Bank1, Banp, Bap1, Bard1,
Barhl1, Barx2, Basp1, Batf, Batf2, Batf3, Bax, Baz1a, Baz1b, Baz2a, Baz2b, BB014433, Bbc3, Bbip1, Bbof1, Bbox1, Bbs1, Bbs10, Bbs12, Bbs2, Bbs4, Bbs5, Bbs7, Bbs9, Bbx,
BC016579, BC024139, BC024978, BC025920, BC029722, BC034090, BC035044, BC035947, BC048562, BC049762, BC051142, BC106179, Bcam, Bcap29, Bcap31, Bcar1, Bcar3, Bcas1, Bcas2, Bcas3, Bcat2, Bccip, Bcdin3d, Bche, Bckdha,
Bckdhb, Bckdk, Bcl10, Bcl11a, Bcl11b, Bcl2, Bcl2a1a, Bcl2a1b, Bcl2a1c, Bcl2a1d, Bcl2l1, Bcl2l10, Bcl2l11, Bcl2l12, Bcl2l13, Bcl2l14, Bcl2l15, Bcl2l2, Bcl3, Bcl6, Bcl6b, Bcl7a, Bcl7b, Bcl7c, Bcl9,
Bcl9l, Bclaf1, Bclaf3, Bco2, Bcor, Bcorl1, Bcr, Bcs1l, Bdh1, Bdh2, Bdnf, Bdp1, Becn1, Begain, Bend3, Bend5, Bend6, Bend7, Best1, Best3, Bet1, Bet1l, Bex4, Bex6, Bfar,
Bfsp1, Bfsp2, Bglap3, Bhlha15, Bhlha9, Bhlhb9, Bhlhe40, Bhlhe41, Bhmt, Bhmt2, Bicc1, Bicd1, Bicd2, Bicdl1, Bicdl2, Bicral, Bid, Bik, Bin1, Bin2, Bin3, Birc2, Birc3, Birc5, Birc6,
Bivm, Blcap, Blk, Blm, Blmh, Blnk, Bloc1s1, Bloc1s2, Bloc1s3, Bloc1s4, Bloc1s5, Bloc1s6, Bltp1, Bltp3a, Bltp3b, Blvra, Blvrb, Blzf1, Bmal1, Bmal2, Bmf, Bmi1, Bmp1, Bmp15, Bmp2k,
Bmp7, Bmp8a, Bmpr1a, Bmpr1b, Bmpr2, Bms1, Bmyc, Bnc2, Bnip1, Bnip2, Bnip3, Bnip3l, Bnip5, Bnipl, Boc, Bod1, Bod1l, Bok, Bola1, Bola2, Bola3, Boll, Bop1, Bora, Borcs5,
Borcs6, Borcs7, Borcs8, Bpgm, Bphl, Bpi, Bpifa2, Bpifb1, Bpifb4, Bpifb5, Bpifc, Bpnt1, Bpnt2, Bptf, Braf, Brap, Brat1, Brca1, Brca2, Brcc3, Brd1, Brd10, Brd2, Brd3, Brd4,
Brd7, Brd8, Brd9, Brdt, Brf1, Brf2, Bri3, Bri3bp, Brinp1, Brinp3, Brip1, Brix1, Brk1, Brme1, Brms1, Brms1l, Brox, Brpf1, Brpf3, Brsk2, Brwd1, Brwd3, Bscl2, Bsdc1, Bsg,
Bsn, Bspry, Bst1, Bst2, Btaf1, Btbd1, Btbd10, Btbd16, Btbd19, Btbd2, Btbd3, Btbd6, Btbd7, Btbd8, Btbd9, Btc, Btd, Btf3, Btf3l4, Btg1, Btg2, Btg3, Btk, Btla, Btn1a1,
Btn2a2, Btnl10, Btnl9, Btrc, Bub1, Bub1b, Bub3, Bud13, Bud23, Bud31, Bysl, Bzw1, Bzw2, C1d, C1galt1, C1galt1c1, C1qa, C1qbp, C1qc, C1ql1, C1ql4, C1qtnf1, C1qtnf12, C1qtnf2, C1qtnf5,
C1qtnf6, C1ra, C1rb, C1rl, C1s1, C2, C2cd2, C2cd2l, C2cd3, C2cd4b, C2cd4c, C2cd4d, C2cd5, C3, C3ar1, C4b, C4bp, C5ar2, C6, C730034F03Rik, C87977, C8b, C8g, C9, Ca1,
Ca10, Ca11, Ca12, Ca13, Ca14, Ca2, Ca3, Ca5a, Ca5b, Ca6, Ca7, Ca8, Ca9, Caap1, Cab39, Cab39l, Cabcoco1, Cabin1, Cables1, Cables2, Cabp1, Cabp2, Cabp5, Cabyr, Cacfd1,
Cachd1, Cacna1a, Cacna1b, Cacna1c, Cacna1d, Cacna1e, Cacna1g, Cacna1s, Cacna2d1, Cacna2d2, Cacnb1, Cacnb2, Cacnb3, Cacnb4, Cacng2, Cacng3, Cacng4, Cactin, Cacul1, Cacybp, Cad, Cadm1, Cadm3, Cadm4, Cadps2,
Cage1, Calcoco1, Calcrl, Cald1, Calhm2, Calhm4, Calhm5, Calhm6, Calm1, Calm2, Calm3, Calml3, Calml4, Calr, Calr3, Calr4, Calu, Camk1, Camk1d, Camk1g, Camk2a, Camk2b, Camk2d, Camk2g, Camk2n1,
Camk2n2, Camk4, Camkk1, Camkk2, Camkmt, Camkv, Caml, Camp, Camsap1, Camsap2, Camta1, Camta2, Cand1, Cant1, Canx, Cap1, Cap2, Capn1, Capn10, Capn12, Capn15, Capn2, Capn3, Capn5, Capn7,
Capn8, Capns1, Caprin1, Caprin2, Capsl, Capza1, Capza2, Capzb, Card10, Card11, Card14, Card19, Card6, Card9, Carf, Carhsp1, Carinh, Carm1, Carmil1, Carnmt1, Carns1, Cars1, Cars2, Casc3, Casd1,
Cask, Caskin2, Casp1, Casp12, Casp16, Casp2, Casp3, Casp4, Casp6, Casp7, Casp8, Casp8ap2, Casp9, Casq1, Casq2, Cass4, Cast, Castor1, Castor2, Casz1, Cat, Catip, Catsper2, Catsper4, Catsperd,
Catspere2, Catsperg1, Cav1, Cav2, Cav3, Cavin1, Cavin2, Cavin3, Cavin4, Cbarp, Cbfa2t2, Cbfa2t3, Cbfb, Cbl, Cblb, Cblc, Cbll1, Cbln3, Cbr1, Cbr2, Cbr3, Cbr4, Cbs, Cbx1, Cbx2,
Cbx4, Cbx5, Cbx6, Cbx7, Cbx8, Cby1, Cby2, Cby3, Cc2d1a, Cc2d1b, Cc2d2a, Ccar1, Ccar2, Ccbe1, Ccdc102a, Ccdc106, Ccdc107, Ccdc110, Ccdc112, Ccdc116, Ccdc117, Ccdc12, Ccdc120, Ccdc121, Ccdc122,
Ccdc124, Ccdc125, Ccdc126, Ccdc127, Ccdc13, Ccdc134, Ccdc136, Ccdc137, Ccdc138, Ccdc14, Ccdc141, Ccdc146, Ccdc148, Ccdc15, Ccdc150, Ccdc157, Ccdc158, Ccdc159, Ccdc160, Ccdc162, Ccdc163, Ccdc167, Ccdc169, Ccdc17, Ccdc170,
Ccdc171, Ccdc174, Ccdc177, Ccdc179, Ccdc18, Ccdc180, Ccdc181, Ccdc182, Ccdc184, Ccdc186, Ccdc191, Ccdc192, Ccdc22, Ccdc25, Ccdc27, Ccdc28a, Ccdc28b, Ccdc30, Ccdc32, Ccdc33, Ccdc34, Ccdc38, Ccdc39, Ccdc40, Ccdc43,
Ccdc47, Ccdc50, Ccdc51, Ccdc57, Ccdc59, Ccdc6, Ccdc61, Ccdc62, Ccdc63, Ccdc66, Ccdc68, Ccdc69, Ccdc70, Ccdc71, Ccdc71l, Ccdc73, Ccdc74a, Ccdc77, Ccdc78, Ccdc80, Ccdc82, Ccdc83, Ccdc85a, Ccdc85b, Ccdc85c,
Ccdc86, Ccdc87, Ccdc88a, Ccdc88b, Ccdc88c, Ccdc9, Ccdc90b, Ccdc91, Ccdc92, Ccdc92b, Ccdc93, Ccdc97, Ccdc9b, Cchcr1, Ccin, Cck, Ccl12, Ccl17, Ccl2, Ccl20, Ccl24, Ccl25, Ccl26, Ccl27a, Ccl28,
Ccl3, Ccl4, Ccl5, Ccl6, Ccl7, Ccl9, Ccm2, Ccm2l, Ccn1, Ccn2, Ccn3, Ccn5, Ccna2, Ccnb1, Ccnb2, Ccnb3, Ccnc, Ccnd1, Ccnd2, Ccnd3, Ccndbp1, Ccne1, Ccne2, Ccnf, Ccng1,
Ccng2, Ccnh, Ccni, Ccnj, Ccnjl, Ccnk, Ccnl1, Ccnl2, Ccno, Ccnq, Ccnt1, Ccnt2, Ccny, Ccnyl1, Ccp110, Ccpg1, Ccr1, Ccr10, Ccr1l1, Ccr2, Ccr3, Ccr4, Ccr5, Ccr6, Ccr7,
Ccr8, Ccr9, Ccrl2, Ccs, Ccsap, Ccser1, Ccser2, Cct2, Cct3, Cct4, Cct5, Cct6b, Cct7, Cct8, Ccz1, Cd101, Cd109, Cd14, Cd151, Cd160, Cd164, Cd164l2, Cd1d1, Cd1d2, Cd2,
Cd200, Cd200l1, Cd200r1, Cd200r3, Cd209c, Cd22, Cd226, Cd244a, Cd247, Cd24a, Cd27, Cd274, Cd276, Cd28, Cd2ap, Cd2bp2, Cd300a, Cd300lb, Cd300ld, Cd300ld3, Cd300lf, Cd302, Cd320, Cd34, Cd36,
Cd37, Cd38, Cd3d, Cd3e, Cd3g, Cd4, Cd40, Cd40lg, Cd44, Cd46, Cd47, Cd48, Cd5, Cd52, Cd53, Cd55, Cd59a, Cd59b, Cd6, Cd63, Cd68, Cd69, Cd70, Cd72, Cd74,
Cd79a, Cd80, Cd81, Cd82, Cd84, Cd86, Cd8a, Cd9, Cd96, Cd99l2, Cda, Cdadc1, Cdan1, Cdc123, Cdc14a, Cdc14b, Cdc16, Cdc20, Cdc20b, Cdc23, Cdc25a, Cdc25b, Cdc25c, Cdc26, Cdc27,
Cdc34, Cdc37, Cdc37l1, Cdc40, Cdc42, Cdc42bpa, Cdc42bpb, Cdc42bpg, Cdc42ep1, Cdc42ep2, Cdc42ep3, Cdc42ep4, Cdc42ep5, Cdc42se1, Cdc42se2, Cdc45, Cdc50a, Cdc50b, Cdc5l, Cdc6, Cdc7, Cdc73, Cdca2, Cdca3, Cdca4,
Cdca5, Cdca7, Cdca7l, Cdca8, Cdcp1, Cdcp2, Cdh1, Cdh10, Cdh11, Cdh15, Cdh17, Cdh18, Cdh19, Cdh23, Cdh24, Cdh3, Cdh5, Cdh8, Cdhr1, Cdhr4, Cdhr5, Cdin1, Cdip1, Cdipt, Cdiptos,
Cdk1, Cdk10, Cdk11b, Cdk12, Cdk13, Cdk14, Cdk15, Cdk16, Cdk17, Cdk18, Cdk19, Cdk2, Cdk20, Cdk2ap1, Cdk2ap2, Cdk4, Cdk5, Cdk5r1, Cdk5r2, Cdk5rap1, Cdk5rap2, Cdk5rap3, Cdk6, Cdk7, Cdk8,
Cdk9, Cdkal1, Cdkl1, Cdkl2, Cdkl3, Cdkl4, Cdkl5, Cdkn1a, Cdkn1b, Cdkn1c, Cdkn2a, Cdkn2aip, Cdkn2b, Cdkn2c, Cdkn2d, Cdkn3, Cdnf, Cdo1, Cdon, Cdpf1, Cdr2, Cdr2l, Cds1, Cds2, Cdt1,
Cdv3, Cdyl, Cdyl2, Ceacam1, Ceacam10, Ceacam18, Ceacam19, Ceacam20, Cebpa, Cebpb, Cebpd, Cebpg, Cebpz, Cebpzos, Cecr2, Cel, Celf1, Celf2, Celf5, Celf6, Celsr1, Celsr2, Celsr3, Cemip, Cemip2,
Cenatac, Cend1, Cenpa, Cenpb, Cenpc1, Cenpe, Cenpf, Cenph, Cenpi, Cenpk, Cenpl, Cenpm, Cenpn, Cenpo, Cenpp, Cenpq, Cenps, Cenpt, Cenpu, Cenpv, Cenpw, Cenpx, Cep104, Cep112, Cep120,
Cep126, Cep128, Cep131, Cep135, Cep152, Cep162, Cep164, Cep170, Cep170b, Cep19, Cep192, Cep20, Cep250, Cep290, Cep295, Cep295nl, Cep350, Cep41, Cep43, Cep44, Cep55, Cep57, Cep57l1, Cep63, Cep68,
Cep70, Cep72, Cep76, Cep78, Cep83, Cep85, Cep85l, Cep89, Cep95, Cep97, Cept1, Cercam, Cerk, Cerkl, Cers2, Cers3, Cers4, Cers5, Cers6, Cert1, Ces1b, Ces1c, Ces1d, Ces1e, Ces1f,
Ces2a, Ces2b, Ces2c, Ces2e, Ces2g, Ces2h, Ces3b, Ces4a, Cetn1, Cetn2, Cetn3, Cetn4, Cfap100, Cfap119, Cfap126, Cfap144, Cfap157, Cfap184, Cfap20, Cfap206, Cfap210, Cfap221, Cfap251, Cfap263, Cfap298,
Cfap299, Cfap300, Cfap36, Cfap410, Cfap44, Cfap45, Cfap46, Cfap52, Cfap53, Cfap54, Cfap57, Cfap58, Cfap61, Cfap69, Cfap70, Cfap74, Cfap77, Cfap91, Cfap97, Cfap97d1, Cfb, Cfdp1, Cfh, Cfhr1, Cfhr2,
Cfhr4, Cfi, Cfl1, Cfl2, Cflar, Cfp, Cgas, Cggbp1, Cgn, Cgnl1, Cgref1, Cgrrf1, Chac1, Chac2, Chadl, Chaf1a, Chaf1b, Champ1, Chchd1, Chchd10, Chchd2, Chchd2l2, Chchd3, Chchd4, Chchd5,
Chchd6, Chchd7, Chd1, Chd1l, Chd2, Chd3, Chd4, Chd6, Chd7, Chd8, Chd9, Chdh, Chek1, Chek2, Cherp, Chfr, Chgb, Chi3l1, Chic1, Chic2, Chid1, Chil4, Chil5, Chit1, Chka,
Chkb, Chl1, Chm, Chmp1a, Chmp1b2, Chmp2a, Chmp2b, Chmp3, Chmp4b, Chmp4c, Chmp5, Chmp6, Chmp7, Chn1, Chodl, Chordc1, Chp1, Chp2, Chpf, Chpf2, Chpt1, Chrac1, Chrd, Chrdl2, Chrm3,
Chrm4, Chrm5, Chrna2, Chrna4, Chrna5, Chrna9, Chrnb1, Chrnb2, Chrng, Chst10, Chst11, Chst12, Chst13, Chst14, Chst15, Chst2, Chst3, Chst7, Chst8, Chst9, Chsy1, Chsy3, Chtf18, Chtf8, Chtop,
Chuk, Churc1, Ciao1, Ciao2a, Ciao2b, Ciao3, Ciapin1, Ciart, Cib1, Cib2, Cib4, Cibar1, Cic, Cidea, Cideb, Cilk1, Cimap1a, Cimap1b, Cimap2, Cimap3, Cimip2a, Cimip3, Cimip5, Cinp, Cip2a,
Cipc, Cirbp, Cirsr, Cisd1, Cisd2, Cisd3, Cish, Cit, Cited2, Cited4, Ciz1, Ckap2, Ckap2l, Ckap4, Ckap5, Cklf, Ckmt1, Cks1b, Cks1brt, Cks2, Clasp1, Clasp2, Clasrp, Clba1, Clca1,
Clca2, Clca3a1, Clca3a2, Clcc1, Clcf1, Clcn1, Clcn2, Clcn3, Clcn4, Clcn5, Clcn6, Clcn7, Cldn10, Cldn12, Cldn14, Cldn15, Cldn17, Cldn2, Cldn20, Cldn23, Cldn3, Cldn34c1, Cldn34c4, Cldn4, Cldn7,
Cldn8, Cldnd1, Cldnd2, Clec10a, Clec12a, Clec14a, Clec16a, Clec18a, Clec2d, Clec2h, Clec3b, Clec4a1, Clec4a2, Clec4d, Clec4e, Clec4g, Clhc1, Clic1, Clic4, Clic5, Clint1, Clip1, Clip2, Clip3, Clk1,
Clk2, Clk3, Clk4, Clmn, Clmp, Cln3, Cln5, Cln6, Cln8, Clnk, Clns1a, Clock, Clp1, Clpb, Clpp, Clptm1, Clptm1l, Clpx, Clspn, Clstn1, Clstn3, Clta, Cltb, Cltc, Cltrn,
Clu, Cluh, Clvs1, Clybl, Cma1, Cmah, Cmas, Cmbl, Cmc1, Cmc2, Cmc4, Cmip, Cmklr1, Cmpk1, Cmpk2, Cmss1, Cmtm1, Cmtm2a, Cmtm3, Cmtm4, Cmtm6, Cmtm7, Cmtm8, Cmtr1, Cmtr2,
Cmya5, CN725425, Cnbd2, Cnbp, Cndp2, Cnep1r1, Cnga1, Cnga4, Cngb1, Cnih1, Cnih3, Cnih4, Cnksr1, Cnksr3, Cnmd, Cnn2, Cnn3, Cnnm2, Cnnm3, Cnnm4, Cnot1, Cnot10, Cnot11, Cnot12, Cnot2,
Cnot3, Cnot4, Cnot6, Cnot6l, Cnot7, Cnot8, Cnot9, Cnp, Cnppd1, Cnpy2, Cnpy3, Cnpy4, Cnr2, Cnrip1, Cnst, Cntd1, Cntfr, Cntln, Cntn1, Cntn2, Cntnap1, Cntnap2, Cntnap4, Cntnap5b, Cntrl,
Cntrob, Coa3, Coa4, Coa5, Coa6, Coa7, Coa8, Coasy, Cobl, Cobll1, Coch, Cog1, Cog2, Cog3, Cog4, Cog5, Cog6, Cog7, Cog8, Coil, Col11a1, Col12a1, Col15a1, Col16a1, Col17a1,
Col18a1, Col1a1, Col20a1, Col23a1, Col25a1, Col26a1, Col27a1, Col3a1, Col4a1, Col4a5, Col6a3, Col6a4, Col6a5, Col7a1, Col8a2, Col9a1, Col9a2, Col9a3, Colec12, Colgalt1, Colgalt2, Commd1, Commd10, Commd1b, Commd2,
Commd3, Commd4, Commd5, Commd6, Commd7, Commd8, Commd9, Comt, Comtd1, Cop1, Copa, Copb1, Copb2, Cope, Copg1, Copg2, Coprs, Cops2, Cops3, Cops4, Cops5, Cops6, Cops7a, Cops7b, Cops8,
Cops9, Copz1, Copz2, Coq10b, Coq2, Coq3, Coq4, Coq5, Coq6, Coq7, Coq8a, Coq8b, Coq9, Coro1a, Coro1b, Coro1c, Coro2a, Coro2b, Coro6, Coro7, Cotl1, Cox10, Cox11, Cox14, Cox15,
Cox16, Cox17, Cox18, Cox19, Cox20, Cox4i1, Cox4i2, Cox5a, Cox5b, Cox5b-ps, Cox6a1, Cox6a2, Cox6b1, Cox6c, Cox7a1, Cox7a2, Cox7a2l, Cox7b, Cox7c, Cox8a, Cox8b, Cox8c, Coxfa4, Coxfa4l3, Cp,
Cpa2, Cpa3, Cpa4, Cpap, Cpb2, Cpd, Cpe, Cpeb1, Cpeb2, Cpeb3, Cpeb4, Cped1, Cplane1, Cplane2, Cplx3, Cpm, Cpn1, Cpn2, Cpne1, Cpne2, Cpne3, Cpne5, Cpne6, Cpne7, Cpne8,
Cpox, Cpped1, Cpq, Cpsf1, Cpsf2, Cpsf3, Cpsf4, Cpsf4l, Cpsf6, Cpsf7, Cpt1a, Cpt1c, Cpt2, Cptp, Cpxm2, Cr1l, Cr2, Crabp2, Cracd, Cracdl, Cracr2a, Cracr2b, Cradd, Cramp1, Crat,
Crb3, Crbn, Crcp, Creb1, Creb3, Creb3l1, Creb3l2, Creb3l3, Creb3l4, Creb5, Crebl2, Crebrf, Crebzf, Creg1, Creg2, Creld1, Creld2, Crem, Crh, Crim1, Crip1, Crip2, Cript, Cripto, Crisp2,
Crispld2, Crk, Crkl, Crlf1, Crlf2, Crlf3, Crls1, Crmp1, Crnkl1, Crocc, Crocc2, Crot, Crp, Crppa, Crtam, Crtap, Crtc1, Crtc2, Crtc3, Crxos, Cry1, Cry2, Cryaa, Cryab, Cryba2,
Cryba4, Crybb1, Crybb3, Crybg1, Crybg2, Cryge, Crygn, Cryl1, Cryz, Cryzl1, Cryzl2, Cs, Csad, Csdc2, Csde1, Cse1l, Csf1, Csf1r, Csf2, Csf2rb, Csf2rb2, Csf3, Csgalnact1, Csgalnact2, Csk,
Csmd3, Csn1s1, Csn1s2a, Csn1s2b, Csn2, Csn3, Csnk1a1, Csnk1d, Csnk1e, Csnk1g1, Csnk1g2, Csnk1g3, Csnk2a1, Csnk2a2, Csnk2b, Cspg4b, Cspg5, Cspp1, Csrnp1, Csrnp2, Csrnp3, Csrp1, Csrp2, Csrp3, Cst13,
Cst3, Cst5, Cst7, Csta1, Csta2, Cstad, Cstb, Cstdc1, Cstdc2, Cstdc4, Cstdc5, Cstdc6, Cstf1, Cstf2, Cstf2t, Cstf3, Ctbp1, Ctbp2, Ctbs, Ctc1, Ctcf, Ctdnep1, Ctdp1, Ctdsp1, Ctdsp2

Transcription factor: Stat5a (signal transducer and activator of transcription 5A)
